EIF5A
Homo sapiens, miEAA, miRTarBase mature

microRNAs (47):
hsa-miR-296-3p, hsa-miR-4457, hsa-miR-196a-3p, hsa-miR-877-5p, hsa-miR-548ap-3p, hsa-miR-6763-5p, hsa-miR-100-5p, hsa-miR-4728-5p, hsa-miR-99a-5p, hsa-miR-1343-5p, hsa-miR-4758-5p, hsa-miR-1238-5p, hsa-miR-4481, hsa-miR-3150a-3p, hsa-miR-3144-5p, hsa-miR-3616-3p, hsa-miR-491-5p, hsa-miR-1255b-5p, hsa-miR-424-3p, hsa-miR-6883-5p, hsa-miR-8065, hsa-miR-4267, hsa-miR-3175, hsa-miR-769-5p, hsa-miR-1255a,
hsa-miR-1289, hsa-miR-6757-5p, hsa-miR-939-5p, hsa-miR-765, hsa-miR-5187-5p, hsa-miR-6785-5p, hsa-miR-149-3p, hsa-miR-4266, hsa-miR-6753-5p, hsa-miR-7113-5p, hsa-miR-181b-5p, hsa-miR-3671, hsa-miR-548ad-3p, hsa-miR-4695-5p, hsa-miR-4779, hsa-miR-423-3p, hsa-miR-6825-5p, hsa-miR-548t-3p, hsa-miR-548aa, hsa-miR-4745-5p, hsa-miR-25-3p, hsa-miR-1296-3p
